Organism: Homo sapiens
Source: Orphanet rare diseases and associated genes

Associated genes (1):
- PAX1 (paired box 1): disease-causing germline mutation(s), PMID:23851939

Disease: Otofaciocervical syndrome with thymic hypoplasia
Identifier: ORPHA:720357
Parent terms: is a Otofaciocervical syndrome; is a T-B+NK+ severe combined immunodeficiency; is a Syndome with combined immunodeficiency due to thymic defect
